Organism: Mus musculus
Source: miEAA, miRWalk GO mature

microRNAs (5):
- mmu-miR-425-5p
- mmu-miR-301b-3p
- mmu-miR-7b-5p
- mmu-miR-19b-3p
- mmu-miR-136-5p

microRNA set: GO0051864 histone demethylase activity h3 k36 specific
